DKK1 (dickkopf Wnt signaling pathway inhibitor 1)
Homo sapiens, TFLink, small- and large-scale evidence

Targets (1):
SEC61A2
